Gene list: MALME3M
Species: Homo sapiens
Database: Harmonizome dataset CCLE Cell Line Gene CNV Profiles
Set type: cell line
Association: gene-cell line associations by copy number variation of gene across cell lines
Measurement: copy number variation by microarray

High copy number (855):
C16orf90, SLX9, SRRM2, ZNF263, ZNF200, NLRC3, LINC01547, OR2C1, OR1F2P, LINC00921, ABCC1, PRSS27, SRRM2-AS1, NDE1, MTRNR2L4, ZNF597, ZNF174, MARF1, EPHA6, ZNF75A, ELOB, MIR484, IFT38, OR1F1, CEP20,
ARL6IP1, NAA60, SMG1, ZSCAN32, MEFV, TIGD7, LOC652276, FLJ42627, XYLT1, KCTD5, ERVK13-1, ZSCAN10, ZNF205, ZNF213, ZNF205-AS1, PRSS21, PRSS41, PRSS33, PRSS30P, ZG16B, FLYWCH2, PRSS22, PKMYT1, PAQR4, FLYWCH1,
KREMEN2, GREP1, TNFRSF12A, CLDN6, CLDN9, HCFC1R1, MMP25, THOC6, IL32, LOC100128770, BICDL2, MYH11, LINC00254, FAHD1, HAGH, MEIOB, TSC2, HS3ST6, MIR1225, PKD1, NOXO1, RNF151, TBL3, CASKIN1, ABCA3,
TRAF7, RPL3L, MSRB1, NHERF2, NTHL1, NDUFB10, NPW, SYNGR3, GFER, ZNF598, CCNF, ABCA17P, ATP6V0C, AMDHD2, TBC1D24, NTN3, TEDC2, CEMP1, MIR3180-5, E4F1, MIR3677, RNPS1, PGP, ECI1, DNASE1L2,
SNORD60, MIR940, MIR4516, MIR4717, RAB26, BRICD5, SNHG9, RPS2, SNORA64, SNORA78, SNORA10, MLST8, MIR3178, BMERB1, RPS15A, CLEC19A, SYT17, BFAR, PARN, PLA2G10, NOMO2, ABCC6P1, TMC7, COQ7, ITPRIPL2,
ANKRD36, ALG1, EEF2KMT, C16orf89, MIR3177, JPT2, KCNB2, PDPK1, SLX4, DNASE1, NUBP2, IGFALS, SPSB3, NME3, EME2, MRPS34, MAPK8IP3, SUCLG2, ABCC6, MPV17L, LOC100287704, ADCY9, CREBBP, TRAP1, ZNF733P,
NUDT16L1, ANKS3, NOMO1, LINC01005, TAFA4, CORO7, PAM16, CORO7-PAM16, VASN, UBALD1, C16orf96, MGRN1, DNAJA3, CDIP1, HMOX2, NMRAL1, YWHAEP1, ZNF680, MIR3136, LOC641746, ZNF107, TMF1, UBA3, ZNF727, FRMD4B,
ZNF679, ZNF138, ZNF117, ZNF273, ERV3-1, CCT6A3P, ZNF735, ARL6IP5, LMOD3, ZNF736, EOGT, GLIS2, TAFA1, PKD1P1, LOC100507501, TFAP4, SRL, HYAL6P, HYAL4, WASL, NDUFA5, IQUB, LMOD2, ASB15, POT1,
STAG3L2, PMS2P5, GTF2IRD2, NCF1, TAS2R16, RNF133, RNF148, SPDYE7P, TMEM229A, NSUN5P2, SPAM1, GPR37, LOC154872, POM121, TMEM248, SBDS, SLC13A1, ASL, LIMK1, METTL27, CLDN4, BICDL3P, ABHD11, CLDN3, MIR4284,
ELN, TMEM270, EIF4H, LAT2, MIR590, VPS37D, RFC2, LOC493754, NOBOX, CRCP, GUSB, VKORC1L1, MAGI2, LINC00174, GTF2IRD1P1, RABGEF1, CASTOR2, NCF1C, GTF2IRD2B, RCC1L, SNORA22, CCT6A2P, MLXIPL, BCL7B, TBL2,
GTF2I, FZD9, BAZ1B, RHBDD2, MIR4651, SNORA14A, TMEM120A, POR, FEZF1-AS1, FEZF1, CCL26, MDH2, CCL24, STYXL1, PIP, STAG3L3, NCF1B, STX1A, DNAJC30, MIR3914-1, MIR3914-2, BUD23, FKBP6, CLIP2, KCTD7,
STAG3L1, TRIM73, TRIM74, INTS4P2, NSUN5P1, LOC441242, SPDYE5, POM121C, AASS, PTPRZ1, FDPSP2, GALNT17, TPK1, STAG3L4, DTX2, PMS2P4, OR2A5, TRIM50, GNAT3, RNY4, GTF2IRD2P1, NSUN5, MITF, AHCYL2, TAS2R40,
GSTK1, TMEM139, CASP2, GTF2IRD1, OR6V1, OR6W1P, FGL2, SBDSP1, CCDC146, ZNF92, OR2A25, OR2A12, OR2A2, AGK, OR2A14, PMS2P3, WDR91, CYREN, TMEM140, STRA8, SRRM3, TNPO3, TPI1P2, MIR490, HSPB1,
SSC4D, YWHAG, SLC13A4, FAM180A, STMP1, NUP205, CHRM2, KIAA1549, ZC3HAV1L, LOC349160, ZP3, OR2F1, OR6B1, ZC3HAV1, CNOT4, CADPS2, TSPAN33, SMO, MTPN, LUZP6, LOC407835, NBPF9, GSAP, OR2F2, FLJ40288,
AGBL3, SEMA3C, MIR548F4, STRIP2, FAM131B, TAS2R60, ZYX, TAS2R41, EPHA1, ZNF800, OR9A2, MIR592, CLCN1, MIR4468, MAGI2-AS3, PRSS37, OR9A4, TAS2R3, CLEC5A, TAS2R4, TAS2R5, SSBP1, TAS2R38, WEE2-AS1, DENND11,
WEE2, UPK3BL1, POLR2J2, POMZP3, WNT16, PLXNA4, HGF, LRRN3, LOC100130880, CREB3L2, TMEM213, PTN, DGKI, ATP6V0A4, SVOPL, GCC1, PAX4, ARF5, FSCN3, INSIG1, CUL1, APTR, METTL2B, RSBN1L, BPGM,
LINC01000, GARIN1A, PTPN12, PRSS1, KCP, ATP6V1F, LOC100130705, AKR1B1, IRF5, OPN1SW, CALU, CCDC136, SLC35B4, FLNC, TRPV5, SOFU1, KEL, PAXIP1-AS2, TRPV6, EPHB6, GARIN1B, ING3, LRGUK, TSPAN12, CNPY1,
GNAI1, EN2, PAXIP1, PAXIP1-DT, RARRES2, REPIN1, ZNF775, LINC00996, LOC728743, CLEC2L, KLRG2, FMC1, HTR5A-AS1, HIPK2, GIMAP8, GIMAP7, GIMAP4, LRRC61, ZBED10P, HTR5A, GIMAP6, GIMAP1, LUC7L2, FMC1-LUC7L2, LOC100129148,
GIMAP5, TMEM176A, TMEM176B, GIMAP1-GIMAP5, AOC1, MIR3907, WDR86-AS1, CRYGN, GBX1, WDR86, KCNH2, ASIC3, ABCB8, ABCF2, SMARCD3, ASB10, CHPF2, NUB1, MIR671, TMUB1, FASTK, CDK5, NDUFB2, ADCK2, NDUFB2-AS1,
SLC4A2, ATG9B, DENND2A, TRIM24, NOS3, KDM7A-DT, XRCC2, MKRN1, RAB19, SLC37A3, IFT56, LEP, MIR129-1, MIR593, IMPDH1, PRRT4, RBM28, MRPS33, TMEM60, PHTF2, TMEM168, MTRNR2L6, LOC285889, DLD, LINC00244,
CPED1, PODXL, ZNF277, RNF32, RNF32-DT, MIR153-2, HILPDA, FAM3C, RPL13AP17, AKR1D1, SND1-IT1, AKR1B15, AKR1B10, CALD1, MOXD2P, CD36, EZH2, SYPL1, CDHR3, LOC93432, MNX1-AS1, MNX1, NOM1, LMBR1, PPP1R3A,
NAMPT, AGAP3, SMKR1, KDM7A, LOC100506585, TBXAS1, SHH, UBN2, CPA1, MEST, CEP41, MESTIT1, MIR335, CPA2, SSMEM1, CPA4, CPA5, RHEB, EIF3IP1, EXOC4, ACTR3B, PRKAG2-AS1, GPR85, SMIM30, MGC27345,
PRKAG2, EFCAB10, RINT1, ATXN7L1, LRRC4, CCDC71L, SAMTOR, LAMB1, LAMB4, SLC26A3, CBLL1, UBE3C, DNAJB6, MIR595, C7orf33, HBP1, PDIA4, KLF14, TSGA13, COPG2, LINC-PINT, PNPLA8, ARMC10, NAPEPLD, RPL19P12,
TPST1, PMPCB, KRABD3, ZNF467, ORAI2, SSPOP, MIR5090, ALKBH4, LRWD1, MIR4467, POLR2J, KLHDC10, TMEM209, GALNT11, SRPK2, LHFPL3-AS1, KMT2E-AS1, LINC00689, PSMC2, DNAJC2, MIR182, MIR96, RNA5SP244, MIR183, NRF1,
LOC100289561, GALNTL5, SPDYE6, FABP5P3, LINC01003, MIR4285, PRKRIP1, MIR29A, MIR29B1, UBE2H, SLC26A5, LRRC17, PARP12, CALN1, ESYT2, MIR5707, FBXL13, SLC26A4-AS1, DUS4L, BCAP29, SLC26A4, COG5, PIK3CG, PRKAR2B, GPR22,
ZNF786, ZNF425, ZNF398, ZNF746, ZNF777, ZNF783, ZNF282, ZNF212, LOC155060, MKLN1, RELN, POLR2J3, LSMEM1, IFRD1, MIR3666, NCAPG2, LINC02903, THAP5, DNAJB9, FOXP2, PCLO, KCND2, ZNF767P, DOCK4, GIMAP2,
DTX2P1-UPK3BP1-PMS2P11, LINC01004, LOC100630923, SH2B2, KMT2E, LHFPL3-AS2, SEMA3E, ATP6V0E2, ATP6V0E2-AS1, NOMO3, TAS2R39, CUX1, SEMA3A, TMEM178B, GRM8, TYW1B, MYL10, ZC3HC1, SND1, CHCHD3, DPY19L2P2, ANKRD7, LSM8, ZNF862, ORC5,
LOC541473, AUTS2, GPR139, VIPR2, GDE1, PRSS58, TMC5, CACNA2D1, RASA4, KMT2C, SPDYE2B, SPDYE2, KNOP1, SEMA3D, PMS2P9, CTTNBP2, CCP110, GRM3, ELAPOR2, GTPBP10, VPS35L, MDFIC, CLDN12, PUS7, FAM185A,
TEX47, GPRC5B, SLC9A9, TMEM243, DMTF1, ACTR3C, CAV2, CAV1, TP53TG1, SAMD9, STEAP1, DPY19L2P4, TAC1, DYNC2I1, DPP6, MIR5692A1, SRI, CFTR, MAGI2-AS2, STEAP4, CFAP69, ST7-OT3, ST7-AS2, ASZ1, CROT,
MTERF1, AKAP9, CYP51A1, TES, WNT2, TFEC, MGC16142, RBM48, RUNDC3B, LRRD1, GATAD1, ANKIB1, PEX1, KRIT1, SLC25A40, STEAP2, FZD1, IQCK, SAMD9L, MOGAT3, ABCB4, AP1S1, NAT16, SERPINE1, VGF,
MIR4653, PRSS2, TRIM56, CDK14, DLX5, DLX6-AS1, DLX6, SDHAF3, SEM1, HEPACAM2, TFPI2, GNGT1, DBF4, MGAM, MUC12, ZNHIT1, FIS1, PLOD3, CLDN15, GNG11, VPS50, SRRT, SLC12A9, UFSP1, TRIP6,
EPHB4, ACHE, ABCB1, IFT22, ST7-AS1, ST7-OT4, LOC100506136, FAM133B, COL1A2, MIR4652, MIR653, MIR489, CALCR, MUC17, PRSS3P2, BET1, CDK6, CAPZA2, BRAF, POP7, ZNF804B, ST7, MIR591, GIGYF1, GNB2,
PILRB, MOSPD3, PCOLCE, TFR2, ACTL6B, PCOLCE-AS1, SAP25, LRCH4, FBXO24, AGFG2, CASD1, PMS2P1, SPDYE3, PDK4, PON1, LOC100133091, PILRA, MEPCE, ZCWPW1, NYAP1, PPP1R35, TSC22D4, SPACDR, EPO, GPC2,
PVRIG, COPS6, MBLAC1, TRAPPC14, STAG3, LAMTOR4, CNPY4, MIR4658, CASTOR3P, GAL3ST4, TAF6, AP4M1, MCM7, MIR106B, MIR93, MIR25, PON2, PON3, ASB4, PEG10, SGCE, MET, ZAN, ZKSCAN1, SLC25A13,
ZSCAN21, ZNF3, EPHA1-AS1, FAM106C, ADAM22

Low copy number (1645):
FAM120A2P OR52K2 ASRGL1 FAM153B LOC153910 SPATA31A1 CYP46A1 LINC00499 GTF2H2 LOC647859 RIMS2 LTO1 FGF19 CCND1 MIR181A1HG SNX29 AGAP6 NAIP GUSBP9 CSRP3 PLEKHG1 ZNF132 ANKRD13D TBC1D10C SSH3
CLCF1 RAD9A PPP1CA ALDH3B2 GSTP1 ACY3 TBX10 DOC2GP NUDT8 NDUFV1 GPR152 CDK2AP2 TMEM134 RPS6KB2 PTPRCAP CABP2 CARNS1 CORO1B CABP4 FGF4 MYEOV LOC730183 SNORA30 FBRS SRCAP
LOC100862671 ZNF785 ZNF688 ZNF689 MRGPRF SART1 TSGA10IP MRGPRD C11orf24 KCNQ1 KDM2A GRK2 POLD4 PC C11orf86 LRFN4 RCE1 TOP6BL AIP PITPNM1 CST6 GAL3ST3 BANF1 EIF1AD CATSPER1
SF3B2 FGF3 PHKG2 RNF40 CFAP119 AP5B1 RNASEH2C KAT5 C11orf68 DRAP1 ALDH3B1 MIR4691 NDUFS8 TCIRG1 ADRB2 RHOD SPTBN2 RBM14-RBM4 RBM4 RBM4B ZDHHC24 CD248 CCS SLC29A2 KLC2
PACS1 TMEM151A RAB1B CCDC87 YIF1A CNIH2 RIN1 B3GNT1 BRMS1 RBM14 ACTN3 SYT12 PRR14 FOSL1 CTSW CCDC85B FIBP CD74 TCOF1 RPS14 IK DND1 MIR3655 WDR55 NDUFA2
CD14 TMCO6 SH3TC2 EIF4EBP3 APBB3 SLC35A4 SRA1 HBEGF ARSI CAMK2A MYOZ3 RBM22 SLC4A9 IGHMBP2 TAF7 PCDHB2 PCDHB4 SLC25A2 PCDHGB8P PCDHB1 PCDHB5 FCHSD1 HDAC3 LOC100505658 RELL2
ARAP3 PCDHB6 PCDHB18P PCDHB19P PCDHB14 PCDHB15 PCDHB17P VTRNA1-3 VTRNA1-1 HARS1 HARS2 ZMAT2 SNX32 BCAR4 RSL1D1 KMT5B CHKA MFAP3 CD19 NFATC2IP MIR4517 RABEP2 SPNS1 LAT SH2B1
LOC100289092 ATP2A1 ATXN2L TUFM MIR4721 SAP30L HAND1 MIR3141 DEXI C5orf46 SPINK14 SPINK7 SPINK6 FBXO38 HTR4 SCGB3A2 AFAP1L1 MIR143 MIR145 IL17B LRP5 TESMIN GAL CHP2 NUBP1
TVP23A FADD PPFIA1 CTTN MIR548K CDX1 MRPL11 NPAS4 PELI3 BBS1 LITAF SMIM3 MRPL21 KCNK7 MUS81 CDC23 KIF20A REEP2 WNT8A FAM53C ETF1 SNORD63 HSPA9 IGIP PURA
HMGXB3 TIGD6 SLC26A2 PDE6A SNORA74A SNHG4 SYNPO DCTN4 ANKHD1-EIF4EBP3 ANKHD1 PCDHB3 PCDHAC1 PCDHA12 PCDHA13 PCDHB7 PCDHAC2 PCDHB16 PCDHB8 VTRNA1-2 POU4F3 PDE10A FLJ21408 PDILT TNFRSF17 TMEM186
GSPT1 ZC3H7A LYRM1 ECSCR FAM114A2 UMOD RRN3P2 CNOT8 ANKS4B ZP2 LDAF1 ABCA15P CRYM KDM8 TNP2 PRM1 PRM3 PRM2 SOCS1 GTF3C1 ARHGEF37 GRPEL2 CSNK1A1 PCYOX1L RBBP6
TNRC6A ANO1 IRGM SLC6A7 DCUN1D3 LOC100130987 LOC81691 DPP3 CTSF ACSM3 THUMPD1 ERI2 PPP6R3 SPINK1 POLR2G TMEM179B TMEM223 TAF6L ZNRD2 ZNRD2-DT FAM89B EHBP1L1 SCYL1 ERN2 CFL1
EGR1 GFRA3 CDC25C TPCN2 MIR4718 KDM3B MIR5197 ZBTB3 CYSTM1 PFDN1 SPRY4 GNPDA1 RNF14 NDFIP1 PCDH1 LOC729080 NDST1 DIAPH1 PCDHB13 PCDHB12 PCDHB11 ZNF300 GPX3 JAKMIP2 TCERG1
GPR151 ZNF300P1 LARS1 RBM27 BRD8 CMIP NME5 RMI2 MZB1 SLC23A1 PROB1 SPATA24 LCMT1-AS2 ZKSCAN2 SCGB1D1 SCGB1D2 SCGB2A1 FTH1 IL21R UNC93B1 STING1 MOSMO FAXDC2 UQCRC2 VWA3A
RRN3P1 GP2 GEMIN5 HMHB1 IL27 CLN3 APOBR NUPR1 SBK1 PLK1 DCTN5 PALB2 NSMCE1 CIITA PLAAT5 SPINK9 SGF29 SULT1A2 KIF4B MRPL22 PPP2R2B-IT1 SNHG1 SNORD30 SNORD31 SLC22A6
SLC3A2 SNORD22 SNORD25 SNORD27 SNORD26 SNORD29 SNORD28 CHRM1 STK32A AHNAK SCGB1A1 INTS5 GANAB B3GAT3 C11ORF48 EEF1G ROM1 CSKMT TUT1 UQCC3 UBXN1 SNORA57 HNRNPUL2 BSCL2 LRRN4CL
GNG3 TTC9C HNRNPUL2-BSCL2 ACSM1 OR4C3 OR4A47 HS3ST2 CDC42EP2 MALAT1 NEAT1 LTBP3 MIR612 MAP3K11 SIPA1 MIR4489 RELA MIR4690 FAM13B MYOT PKD2L2 NPY6RP SLC36A2 HNRNPA0 CCDC69 GM2A
FADS2 MIR1908 BEST1 RAB3IL1 TMEM258 FEN1 MIR611 FADS1 PCDH12 RNF145 LOC285629 UBLCP1 YIPF5 PCDHB9 PCDHB10 JAKMIP2-AS1 KCTD16 OVOL1 TNIP1 DNAJC18 AQP8 LCMT1 DNAH3 SCGB1D4 OR4X1
OR4X2 OR4S1 OR4B1 PMM2 PDZD9 AGBL2 FNBP4 LSM11 THG1L C5orf52 CLINT1 CACNG3 SLC22A25 DDX11L10 XPO6 CLEC16A ZBED8 SLU7 MIR3142 PTTG1 C1QTNF2 MIR146A ADRA1B FABP6 CXXC5
SLC22A9 SLC22A10 ARHGAP26-AS1 GRXCR2 CARMN CPT1A OR4C46 OR4A5 WDR74 NXF1 STX5 TXNDC11 HAVCR1 HAVCR2 TIMD4 CDCA5 VPS51 ZFPL1 TM7SF2 ZNHIT2 ARL2 BATF2 NAALADL1 SNX15 ARL2-SNX15
SAC3D1 GPHA2 GARIN3 ACSM5 MAJIN MED7 SCNN1G MATR3 POLA2 PCNX3 ATOX1 SLC36A1 EFEMP2 PPP1R2B FADS3 PDGFRB CSF1R PPARGC1B DELE1 LOC285626 DAGLA NRG2 PAIP2 RTN3 ZFTA
SPINDOC PLAAT2 LGALS12 PLAAT4 IGSF6 IL12B KLHL3 MIR874 TMEM138 CYB561A3 VWCE TKFC TMEM216 DDB1 CPSF7 SYT7 LRRC10B MIR4488 PTPMT1 MTCH2 KBTBD4 FAM180B NDUFS3 C1QTNF4 SOX30
MYRF-AS1 MYRF SLC22A8 CCNJL TTC1 SPINK5 PRELID2 SLC15A3 CCDC86 PTGDR2 TMEM109 TMEM132A PRPF19 MS4A10 ZP1 MS4A8 MS4A15 MS4A13 MS4A6E MS4A7 MS4A5 MTA2 EML3 SNN CDR2
EHD1 CATSPERH MRPL49 SYVN1 FAU CDC42BPG PPP2R5B NIPAL4 LOC100507205 TRIM49B TRIM51G FNDC9 NUP160 SLC22A20P FRMD8 SPARC OR4C45 SHANK2-AS1 GABRA6 RPLP0P2 PCDHGC3 PCDHGC4 PCDHGC5 SCNN1B G3BP1
USP31 SPATA31J1 CPPED1 DPYSL3 MIR129-2 HNRNPKP3 MIR670 API5 PLAC8L1 MARK2 RCOR2 ATL3 ACSM2A MIR378E C5orf58 MIR3664 SEC14L1P1 C11orf96 HSD17B12 SNORD67 MIR5582 NPIPB5 SMG1P1 EEF2K ABAT
SAXO4 CSTPP1 ACCS PWWP2A METTL9 SPINK13 OR4C13 OR4C12 LINC00301 MS4A14 MS4A12 ITK FAM86C1P POLR3E NRXN2 CAPN1 RASGRP2 SLC22A12 SLC22A11 MEN1 MAP4K2 RRN3P3 NUDCD2 CCNG1 DPF2
TIGD3 SLC25A45 OR5AK2 OR5AK4P CD5 RARS1 FBLL1 MIR103A1 MIR103B1 PANK3 NR3C1 MIR3912 GABRB2 CELF1 LRP4-AS1 RUFY1 TTC17 CES1 LRRTM2 NR1H3 ACP2 RAPSN PSMC3 MYBPC3 MADD
INCENP LOC285627 CREB3L1 CHRM4 DGKZ MIR4688 MDK ACSM2B DDB2 PACSIN3 ARFGAP2 SPDL1 GRIA1 EXT2 ACCSL SAP30L-AS1 SLC22A24 UBE2D2 NMUR2 KATNIP CD6 KALRN MS4A6A OOSP2 MS4A3
FOLH1 MIR192 MIR194-2 FLJ42102 PYGM SF1 TRMT112 PPP1R14B KCNK4 CATSPERZ CCDC88B PRDX5 ESRRA BAD GPR137 MIR1237 RPS6KA4 DHCR7 CYFIP2 TRIM64C HMMR MRPL16 UNKL TSR3 CCDC154
GNPTG UQCC4 OR5M1 OR5AP2 OR5AR1 OR9G1 OR9G9 OR9G4 BAIAP3 MIR218-2 SH3RF2 SOX8 NPM1 FGF18 BTF3 UTP15 ANKRA2 TMEM174 FOXD1 LOC100129216 CKAP5 PROP1 FAM153CP GMCL2 N4BP3
NHP2 RMND5B ZNF408 HNRNPH1 LINC01366 CD82 SLC39A13 COX8A FAM86C2P NAA40 FOXI1 OR8H2 OR8I2 ALKBH3-AS1 ALKBH3 OR5AS1 MIR3160-1 MIR3160-2 MIR3973 OR5F1 OR7E5P OR10AG1 TRIM51 OR5D16 FJX1
SDHAF2 ZNF879 ZNF354C ZNF454 OR5L2 OR5D18 ALX4 LMF1 FBXL16 CCDC78 CIAO3 METRN HAGHL ANTKMT LARP1 OR8J3 OR5J2 OR8K5 OR8H3 ABLIM3 C1QTNF8 SULT1A1 GCNT4 ENC1 HEXB
IL4R OR4A16 TRIM51HP OR4A15 KRTAP5-7 NADSYN1 KRTAP5-10 KRTAP5-11 KRTAP5-8 KRTAP5-9 MS4A4A MS4A2 MAT2B LOC646813 FKBP2 PLCB3 FREY1 PEX16 LARGE2 MAPK8IP1 LTC4S MIR1229 MGAT4B TBC1D9B MAPK9
MAML1 CANX CBLIF OR10V1 CLCN7 TMEM204 ATP10B LRRC55 APLNR VPS37C UBE2I TLX3 SCGB3A1 SSTR5-AS1 SSTR5 OR4C16 TMEM171 MIR3162 OR4D11 OSBP MIR4804 OR4D9 OR5AN1 FLRT1 GABRA1
CXCL14 PCDHGA8 PCDHGA2 PCDHGA3 PCDHGA1 PCDHGA6 PCDHGA7 PCDHGA4 PCDHGA5 PCDHGB2 PCDHGB1 PCDHGB7 PCDHGB6 PCDHGB5 PCDHGB4 PCDHGA11 PCDHGA12 PCDHGB3 PCDHGA10 PCDHGA9 MIR4803 F2 ARHGAP1 SCGB2A2 RAG1
RAG2 KCNMB1 SIL1 PMCHL2 TRAF6 ZCCHC9 OR5M10 LRP4 LAMTOR1 FOLR3 MIR3165 OR5A1 SLC35C1 OR5A2 CRY2 OR5I1 CARTPT OR5W2 SMAD5-AS1 LOC389332 VTRNA2-1 SMAD5 PRG2 PRG3 OR5M11
AACSP1 RNF121 IL18BP LOC100133315 MIR3180-4 OR5D13 OR5D14 OR5L1 PRR25 GNG13 OR5T2 WDR24 SYT13 WFIKKN1 METTL26 MCRIP2 MPEG1 DTX4 FAM111A GFM2 NSA2 OR5T3 TCN1 MIR340 CNOT6
ATG2A TRPT1 NUDT22 VEGFB DNAJC4 DCANP1 TIFAB ADAM19 SQSTM1 MRNIP CRAMP1 OR10V2P SSRP1 CNOT12 MACROH2A1 LINC02900 P2RX3 GLRA1 SLC25A48 IL9 LECT2 FOLR1 DNAJC24 PHOX2A INPPL1
FOLR2 CBY3 OR2Y1 MAP1B FLT4 SGCD GABRG2 OR4C15 CSTF3-DT CSTF3 PATL1 OR4D10 TNPO1 ATG13 PTCD2 MRPS27 FAM151B C11orf91 MTRNR2L2 DHFR MIR139 RPS23 RRN3 LCP2 TRIM44
HNRNPAB PHYKPL TGFBI TP53I11 MIR585 PGA5 CLK4 ZNF354A ZNF354B ZFP2 OR8U3 OR8J1 OR8U1 SLC43A1 TIMM10 OR5M8 OR5M9 OR5M3 SLC43A3 MIR1343 ELF5 LINC02716 LOC100507384 PAX6 LOC221122
CRHBP AGGF1 ZBED3 SNORA47 S100Z TPSB2 TPSAB1 RHBDL1 FAM111B FERMT3 FAM169A GLYATL1 OR8H1 OR8K3 OR5T1 OR8K1 EIF3M F2R NCRUPAR RCN1 DEPDC7 MCCC2 FBXO3 RNF130 WWC1
SPDYC NEUROG1 GABRP OTP EBF1 SLC5A12 BHMT BHMT2 DMGDH MIR5003 POLK HMGCR POC5 STX3 PTX4 PITX1 LOC340074 LINC00847 HEIH MGAT1 LOC284294 JMJD8 STUB1 F2RL2 CAMLG
HIPK3 LINC00294 SEC24A CMYA5 TENT2 FCHO2 HARBI1 AMBRA1 SLC36A3 ANKRD34B JMY MACROD1 LOC644936 SPZ1 LIN7C BBOX1 CCDC34 BDNF-AS CARHSP1 STARD10 MIR4692 ARAP1 PDE2A ATP6AP1L SCARNA18
MIR3977 PLAAT3 RPL26L1 LOC100268168 ZFP62 CLPB DUSP1 LRTOMT ANAPC15 NUMA1 C5orf24 BTBD18 SELENOH TMX2 GRM6 ADAMTS2 CAT UBE2L6 CLP1 MIR130A SMTNL1 SERPING1 YPEL4 RTN4RL2 DDX46
NHLRC4 PIGQ MIR662 BTNL9 NKX2-5 FIBIN TPSD1 WDR90 RHOT2 STIP1 GALNT10 CDHR2 GPRIN1 RNF44 SNCB MIR4281 LOC100507387 CCDC73 PRRG4 PAX6-AS1 MIR4638 DRD1 DECR2 SFXN1 MIR4634
FBXW11 ATG16L2 LMO2 NAT10 WDR41 SAR1B CATSPER3 MIR4461 TXNDC15 PCBD2 RANBP17 ACOT12 MED19 ZDHHC5 BDP1 XTBD1 OR4D6 ZFYVE16 KIAA1549L DBN1 PFN3 F12 PRR7 MSH3 FAM193B
TMED9 B4GALT7 PDLIM7 DDX41 DOK3 BDNF THBS4 TMEM167A MIR4696 LIPT2 CPEB4 SNORA74B ZBED3-AS1 CREBRF TRPC7 COMMD9 CTNND1 BOD1 ARL10 KIAA1191 HIGD2A NOP16 CD44 FGF1 APIP
PRR35 CHTF18 OR2V1 MSLN PRDM11 TCP11L1 CAPRIN1 TPBGL GFPT2 MIR326 SNORD15B SNORD15A KLHL35 RPS3 FAF2 CLTB IMMP1L QSER1 TRIM41 MSX2 TBCA KGD4 CDK7 CCDC125 CENPH
TAF9 CCNB1 MUC15 ARHGAP26 TELO2 SCAMP1 ANXA6 BNIP1 FBXL21P GLYATL2 GLYAT RASGRF2 MS4A1 GRK6 PRR7-AS1 UBE2B MIR3661 TCF7 SKP1 SLC34A1 MIR610 IFTAP MTX3 OR2AT4 KCNE3
POLD3 NSG2 SLCO2B1 C5orf47 ERGIC1 LINC00235 PAMR1 FGFR4 MIR5587 TMX2-CTNND1 LOC285593 SLC30A5 SIMC1 MIR3176 CAPN15 EHF UCP2 UCP3 DNAJB13 COA4 MRPL48 CHST1 STC2 PHF21A RELT
P2RY6 RNF169 SERPINH1 ARRB1 MOGAT2 GDPD5 EIF4E1B F2RL1 CDKL3 OR2V2 TRIM7 NME4 PGAP6 LOC100134368 LOC100289673 TRIM52 MIR548F3 CKMT2 MARVELD2 RNU6-16P RAD17 SH3PXD2B IFT140 CPLX2 ZNF366
HOMER1 FAM168A LOC643201 MXD3 PRELID1 RAB24 LOC202181 LGR4 RGS14 KIF18A LMAN2 EFCAB9 UBTD2 OTUB1 P4HA3 PGM2L1 CHRDL2 SPCS2 JADE2 ATP6V0E1 UIMC1 PTPRJ HK3 FSHB ARL14EP
ZNF346 PDHX PLEKHB1 OR6Q1 OR9I1 OR10W1 OR9Q2 XRCC4 PRKCB CNTF ZFP91 ZFP91-CNTF FLJ16171 TSPAN17 LOC283214 ARHGEF17 P2RY2 ANKRD31 DGAT2 MAP6 OR10Q1 MRPL28 RABGAP1L KCTD21 CKMT2-AS1
ST8SIA4 NEURL1B KCTD14 LHFPL2 DEFB108B LOC283194 HS3ST4 PPP2CA THAP12 CCL22 SLC1A2 SLCO4C1 CTNNA1 NEU3 CD180 LOC441601 ARL2BP PPME1 HAPLN1 CLNS1A RAB11FIP3 TSPAN18 KCNA4 C5orf15 LINC01023
DCDC1 OMP PAAF1 WNT11 OR5B2 OR5B12 OR5B21 LPXN IL3 PDLIM4 MIR3936 SLC22A4 XRRA1 AAMDC INTS4 HSPA4 C2CD3 ZCCHC10 SOWAHA UQCRQ GDF9 SHROOM1 LEAP2 FCHSD2 P4HA2
OR1S1 OR1S2 CSF2 HBM HBA1 HBA2 HBQ1 MIR4460 RAB40C RASGEF1C MIR138-2 CERT1 THRSP SLC44A5 PSME3IP1 RSPRY1 COQ9 POLR2C CCDC102A DOK4 ADGRG1 ADGRG5 CCL17 CIAPIN1 NTAN1
OR8U8 CRSP8P SLCO6A1 GDPD4 ALG8 NDUFC2-KCTD14 NDUFC2 AQP11 RSF1 ARHGEF28 VDAC1 OR5B17 OR5B3 B3GNT6 POLR3K SNRNP25 OR9Q1 NBPF22P FBLN2 SNX29P1 IL4 CCNI2 IL13 SEPTIN8 MIR3936HG
MIR1289-2 EPB41L4A-AS2 WT1 AFF4 KATNB1 LOC100133050 SREK1IP1 SLC25A46 SHISAL2B MIR4633 ISOC1 CDO1 ATG12 MT3 MT4 BBS2 MT2A MT1L MT1M MT1E MT1A MT1DP MT1JP MT1F MT1B
HERPUD1 SLC12A3 MT1X MT1H MT1G MT1IP RAB6A CPNE2 FANCF NLN CLEC18C CX3CL1 MIR583 CCDC179 GAS2 CENPK PPWD1 EDIL3 TSKU TRAPPC13 TRIM23 LOC100303749 MYO7A CALCB CALCA
COPB1 ACSL6 RGS7BP UNC5A CD59 CAPN5 PTH EPB41L4A-AS1 SNORA13 SNORD138 COX7C EMSY CCNH IL5 KIF3A RAD50 AP3B1 TMED7 TICAM2 TMED7-TICAM2 DRC7 DIMT1 FAM174A SSBP2 LUC7L
MINAR2 ABTB2 MAN2A1 SLC27A6 MPPED2 AMFR NUDT21 OGFOD1 HTR1A INSYN2B GUCY2EP PCSK1 TMEM232 ARL14EPL MIR4280 MIR3935 GNAO1-AS1 LOC283856 GNAO1 LINC01554 GPR150 SPATA9 RFESD GLRX ARSK
RHOBTB3 CETP SERINC5 SVIP NLRC5 STARD4 SGTB METTL15 TMEM161B-DT TSLP CYP2R1 PDE3B RASSF10 TRIM48 RPUSD1 NREP-AS1 GAB2 LRRC32 UVRAG IRF1 WT1-AS CCDC112 SLC22A5 FEM1C TSSK1B
KIF2A PDIA2 ARHGDIG AP3S1 YTHDC2 HBZ USP35 NUP93 SLC17A6 ANO5 FNIP1 LVRN LIX1 HINT1 LYRM7 RGMB RGMB-AS1 PGGT1B GRAMD2B TRIM36 SNCAIP-AS3 NARS2 OTOA THOC3 MIR9-2
MIR9-2HG LDLRAD3 PRR5L PAK1 ERAP1 LINC00992 LINC00958 LDHA GAPT RRAS2 PSMA1 SAA1 PLK2 LOC494141 SAA2-SAA4 SAA4 SAA2 SAAL1 MRGPRX3 SAA3P MPG BTBD10 ERBIN NPRL3 SNCAIP
LRRC70 SKIC3 NSD1 RNF180 ANO3 LNPEP SHANK2 LOC100289230 RIOK2 FAM81B MIR3660 C11orf58 PHAX ALDH7A1 LOC100505841 CAMK4 DCP2 HRH2 PLLP SPI1 CEP120 NREP ELP4 POTEF ACER3
PIK3C2A RNA5SP411 MRGPRX4 KCNC1 MYOD1 TPH1 LOX SRFBP1 TSG101 LDHAL6A TMEM86A IGSF22 SPTY2D1 MISFA UEVLD RHBDF1 BMAL1 LOC642366 ISL1 RASA1
